Set: mc2
Species: Homo sapiens
Database: Enrichr library Jensen TISSUES
Set type: genes or proteins expressed in a tissue or cell type
Resource: http://tissues.jensenlab.org/

Genes (9):
MC5R, MC3R, TSHR, MRAP2, PAXX, POMC, CMC4, CMC2, MC2R
